microRNA set: negative regulation of small GTPase mediated signal transduction (GO:0051058)
Species: Mus musculus
Database: miEAA, GO Annotations indirect mature

microRNAs (17):
- mmu-miR-124-3p
- mmu-miR-142a-3p
- mmu-miR-149-5p
- mmu-miR-17-5p
- mmu-miR-30e-5p
- mmu-miR-3102-5p
- mmu-miR-329-3p
- mmu-miR-340-5p
- mmu-miR-34b-5p
- mmu-miR-362-3p
- mmu-miR-3971
- mmu-miR-466d-5p
- mmu-miR-466f-3p
- mmu-miR-466i-3p
- mmu-miR-466i-5p
- mmu-miR-466k
- mmu-miR-466l-5p
